# ATF6B

Organism: Homo sapiens
Source: Enrichr library BioPlex 2017
Set type: proteins that physically interact with the named protein or belong to its complex
Resource: http://bioplex.hms.harvard.edu/

Genes (15):
- AK4 (adenylate kinase 4)
- CHRND (cholinergic receptor nicotinic delta subunit)
- CLEC2D (C-type lectin domain family 2 member D)
- ERLEC1 (endoplasmic reticulum lectin 1)
- HLA-E (major histocompatibility complex, class I, E)
- LYRM7 (LYR motif containing 7)
- MPPE1 (metallophosphoesterase 1)
- OS9 (OS9 endoplasmic reticulum lectin)
- OXSM (3-oxoacyl-ACP synthase, mitochondrial)
- PCDHB11 (protocadherin beta 11)
- PPP1R9A (protein phosphatase 1 regulatory subunit 9A)
- RWDD2B (RWD domain containing 2B)
- TBC1D15 (TBC1 domain family member 15)
- TEX15 (testis expressed 15, meiosis and synapsis associated)
- TMED6 (transmembrane p24 trafficking protein 6)
